Organism: Homo sapiens
Source: Harmonizome dataset GeneRIF Biological Term Annotations
Set type: biological term
Association: gene-biological term associations from literature-supported statements describing functions of genes
Measurement: association by literature curation

Genes (37):
ADM, AKAP12, AKT1, AQP1, AQP4, ATP6V0A4, BRAF, CDKN2A, ERBB3, ERBB4, HIPK2, HRAS, IDH1, IDH2, IGF2BP3, KDR, KIAA1549, KRAS, MATN2, MBP, METAP2, MGMT, MKI67, NF1, NFIB,
NRAS, OLIG1, OLIG2, PBX3, PDGFRA, PIK3CA, PML, RAF1, SOX10, TNR, TP53, TUBB3

Gene list: pilocytic
